MP_INCREASED_URINE_PH
Mus musculus, MSigDB 2026.2.Mm, Mammalian Phenotype Ontology

increased urine alkalinity

Exact source: MP:0009349

Members (13):
Atp6v1b1 Car2 F2r Foxi1 Ncoa7 Nos1 Nos2 Rhcg Slc12a7 Slc16a10 Slc26a7 Slc4a1 Upk3a
